GO term: cap-dependent translation initiation factor activity
Species: Homo sapiens
Database: Gene Ontology annotations
Description: A translation initiation factor activity that enables the recognition and binding to the 7-methylguanosine cap structure at the 5' end of eukaryotic mRNAs, promoting ribosome recruitment and assembly and translation initiation in a cap-dependent manner.
Identifier: GO:0160296
Parent terms: is a translation initiation factor activity
Aspect: molecular function
Evidence codes: IDA direct assay

Genes annotated directly (1):
- EIF2S1 (eukaryotic translation initiation factor 2 subunit alpha): enables, IDA PMID:16289705; IDA (part of translational initiation) PMID:16289705
